Set: Phosphoribosyl pyrophosphate
Organism: Homo sapiens
Source: Harmonizome dataset MW Enzyme Metabolite Associations
Set type: metabolite
Association: protein-metabolite associations from low-throughput or high-throughput metabolomics studies
Measurement: association by data aggregation
Link: https://www.kegg.jp/entry/C00119

Genes (9):
- APRT (adenine phosphoribosyltransferase)
- HPRT1 (hypoxanthine phosphoribosyltransferase 1)
- NAMPT (nicotinamide phosphoribosyltransferase)
- NAPRT (nicotinate phosphoribosyltransferase)
- PPAT (phosphoribosyl pyrophosphate amidotransferase)
- PRPS1 (phosphoribosyl pyrophosphate synthetase 1)
- PRPS1L1 (phosphoribosyl pyrophosphate synthetase 1 like 1)
- PRPS2 (phosphoribosyl pyrophosphate synthetase 2)
- QPRT (quinolinate phosphoribosyltransferase)
